Organism: Xenopus laevis
Source: Gene Ontology annotations
Aspect: biological process
Evidence codes: IEA electronic annotation

Genes annotated directly (1):
- lrpprc.L (leucine rich pentatricopeptide repeat containing L homeolog): acts upstream of or within, IEA

GO term: negative regulation of mitochondrial RNA catabolic process
Any process that stops, prevents, or reduces the frequency, rate or extent of the chemical reactions and pathways involving catabolism in the mitochondrion of RNA transcribed from the mitochondrial genome.
Identifier: GO:0000961
Parent terms: is a regulation of mitochondrial RNA catabolic process; is a negative regulation of RNA catabolic process
Regulates: negatively regulates mitochondrial RNA catabolic process
